Organism: Homo sapiens
Source: GTRD 20.06 (part 8 of 13)
Method: at least one ChIP-seq meta-cluster of the factor in the promoter, -1000 to +100 bp from the transcription start site

Bound genes, continued:
ENSG00000283332 ENSG00000283352 ENSG00000283366 ENSG00000283390 ENSG00000283393 ENSG00000283396 ENSG00000283402 ENSG00000283403 ENSG00000283408 ENSG00000283411 ENSG00000283430 ENSG00000283445 ENSG00000283460 ENSG00000283467 ENSG00000283485 ENSG00000283494 ENSG00000283511 ENSG00000283515 ENSG00000283525 ENSG00000283528 ENSG00000283529 ENSG00000283533 ENSG00000283535 ENSG00000283549 ENSG00000283563
ENSG00000283577 ENSG00000283580 ENSG00000283586 ENSG00000283590 ENSG00000283602 ENSG00000283618 ENSG00000283619 ENSG00000283623 ENSG00000283625 ENSG00000283627 ENSG00000283635 ENSG00000283652 ENSG00000283663 ENSG00000283686 ENTHD1 ENTPD1 ENTPD1-AS1 ENTPD2 ENTPD3 ENTPD3-AS1 ENTPD4 ENTPD5 ENTPD6 ENTPD7 ENTPD8
ENTR1 ENTREP1 ENTREP2 ENTREP3 ENY2 EOGT EOLA1 EOLA1-DT EOLA2 EOLA2-DT EOMES EP300 EP300-AS1 EP400 EP400P1 EPAS1 EPB41 EPB41L1 EPB41L2 EPB41L3 EPB41L4A EPB41L4A-DT EPB41L4B EPB41L5 EPB42
EPC1 EPC1-AS1 EPC2 EPCAM EPCIP EPCIP-AS1 EPDR1 EPG5 EPHA1 EPHA10 EPHA2 EPHA3 EPHA4 EPHA5 EPHA5-AS1 EPHA6 EPHA7 EPHA8 EPHB1 EPHB2 EPHB3 EPHB4 EPHB6 EPHX1 EPHX2
EPHX3 EPHX4 EPIC1 EPIST EPM2A EPM2A-DT EPM2AIP1 EPN1 EPN2 EPN2-AS1 EPN3 EPO EPOP EPOR EPPIN EPPK1 EPRS1 EPS15 EPS15-AS1 EPS15L1 EPS8 EPS8L1 EPS8L2 EPS8L3 EPSTI1
EPX EQTN ERAL1 ERAP1 ERAP2 ERAS ERBB2 ERBB3 ERBB4 ERBIN ERC1 ERC2 ERCC1 ERCC2 ERCC3 ERCC4 ERCC5 ERCC6 ERCC6L ERCC6L2 ERCC6L2-AS1 ERCC8 EREG ERF ERFE
ERFL ERG ERG28 ERGIC1 ERGIC2 ERGIC3 ERH ERI1 ERI2 ERI3 ERI3-IT1 ERICH1 ERICH3 ERICH3-AS1 ERICH4 ERICH5 ERICH6 ERICH6-AS1 ERICH6B ERLEC1 ERLIN1 ERLIN2 ERLN ERMAP ERMARD
ERMN ERMP1 ERN1 ERN2 ERO1A ERO1B ERP27 ERP29 ERP44 ERRFI1 ERV3-1 ERVE-5 ERVFC1 ERVFRD-1 ERVH48-1 ERVK3-1 ERVMER34-1 ESAM ESAM-AS1 ESCO1 ESCO2 ESD ESF1 ESM1 ESPL1
ESPN ESPNL ESR1 ESR2 ESRP1 ESRP2 ESRRA ESRRB ESRRG ESS2 ESYT1 ESYT2 ESYT3 ETAA1 ETF1 ETFA ETFB ETFBKMT ETFDH ETFRF1 ETHE1 ETNK1 ETNK1-DT ETNK2 ETNPPL
ETS1 ETS2 ETV1 ETV2 ETV3 ETV3L ETV4 ETV5 ETV6 ETV7 EVA1A EVA1A-AS EVA1B EVA1C EVC EVC2 EVI2A EVI2B EVI5 EVI5L EVL EVPL EVPLL EVX1 EVX1-AS
EWSAT1 EWSR1 EXD1 EXD2 EXD3 EXO1 EXO5 EXOC1 EXOC2 EXOC3 EXOC3L1 EXOC3L2 EXOC3L4 EXOC4 EXOC5 EXOC5P1 EXOC6 EXOC6B EXOC7 EXOC8 EXOG EXOSC1 EXOSC10 EXOSC2 EXOSC3
EXOSC4 EXOSC5 EXOSC6 EXOSC7 EXOSC8 EXOSC9 EXPH5 EXT1 EXT2 EXTL1 EXTL2 EXTL3 EXTL3-AS1 EYA1 EYA2 EYA2-AS1 EYA3 EYA4 EYS EZH1 EZH2 EZHIP EZR EZR-AS1 F10
F10-AS1 F11 F11-AS1 F11R F12 F13A1 F13B F2 F2R F2RL1 F2RL2 F2RL3 F3 F5 F7 F8 F9 FA2H FAABTP FAAH FAAH2 FAAP100 FAAP20 FAAP24 FABP1
FABP3 FABP4 FABP5 FABP5P13 FABP5P3 FABP5P5 FABP5P6 FABP6 FADD FADS1 FADS2 FADS3 FADS6 FAF1 FAF1-AS1 FAF2 FAH FAHD1 FAHD2A FAHD2B FAIM FAIM2 FALEC FAM107A FAM107B
FAM110A FAM110B FAM110C FAM111A FAM111A-DT FAM111B FAM114A1 FAM114A2 FAM117A FAM117B FAM120A FAM120AOS FAM120B FAM120C FAM124A FAM124B FAM131A FAM131B FAM131B-AS2 FAM131C FAM131C2P FAM133A FAM133B FAM133EP FAM133GP
FAM135A FAM135A-AS1 FAM135B FAM13A FAM13B FAM13C FAM149A FAM149B1 FAM149B1P1 FAM149DP FAM151A FAM151B FAM151B-DT FAM153CP FAM156A FAM157A FAM157D FAM161A FAM161B FAM162A FAM162B FAM163A FAM163B FAM167A FAM167A-AS1
FAM167B FAM168A FAM168B FAM169A FAM169BP FAM170B FAM170B-AS1 FAM171A1 FAM171A2 FAM171B FAM174A FAM174A-DT FAM174B FAM174C FAM177B FAM178B FAM180A FAM181A FAM181A-AS1 FAM181B FAM184A FAM184B FAM185A FAM186A FAM186B
FAM187A FAM187B2P FAM193A FAM193B FAM197Y10 FAM199X FAM204A FAM204CP FAM209A FAM20A FAM20B FAM20C FAM215A FAM216A FAM217A FAM217B FAM218A FAM219A FAM219B FAM21EP FAM220A FAM221A FAM221B FAM222A FAM222A-AS1
FAM222B FAM225A FAM225B FAM227A FAM227B FAM228A FAM228B FAM229A FAM229B FAM230I FAM234A FAM234B FAM237A FAM237B FAM239C FAM240A FAM240B FAM240C FAM241A FAM241B FAM24B FAM25A FAM25EP FAM25G FAM27B
FAM27C FAM32A FAM3A FAM3B FAM3C FAM3D FAM41C FAM43A FAM43B FAM47B FAM47E FAM47E-STBD1 FAM50A FAM50B FAM53A FAM53B FAM53B-AS1 FAM66B FAM66C FAM76A FAM76B FAM78A FAM78B FAM81A FAM86B1
FAM86B2 FAM86B2-DT FAM86B3P FAM86C1P FAM86C2P FAM86DP FAM86EP FAM86FP FAM86GP FAM86HP FAM86JP FAM86KP FAM86LP FAM86MP FAM87A FAM87B FAM88B FAM89A FAM89B FAM8A1 FAM90A1 FAM90A10P FAM90A14P FAM91A1 FAM9B
FAM9C FAN1 FANCA FANCB FANCD2 FANCD2OS FANCD2P2 FANCE FANCG FANCI FANCL FANCM FANK1 FANK1-AS1 FAP FAR1 FAR2 FAR2-AS1 FAR2P2 FAR2P3 FARP1 FARP2 FARS2 FARS2-AS1 FARS2-AS2
FARSA FARSA-AS1 FARSB FAS FASLG FASN FASTK FASTKD1 FASTKD2 FASTKD3 FASTKD4 FASTKD5 FAT1 FAT3 FAT4 FAU FAUP3 FAUP4 FAXC FAXDC2 FBF1 FBH1 FBL FBLIM1 FBLL1
FBLN1 FBLN2 FBLN5 FBLN7 FBLP1 FBN1 FBN1-DT FBN2 FBN3 FBP1 FBP2 FBP2P1 FBRS FBRSL1 FBXL12 FBXL13 FBXL14 FBXL15 FBXL16 FBXL17 FBXL18 FBXL19 FBXL19-AS1 FBXL2 FBXL20
FBXL22 FBXL3 FBXL4 FBXL5 FBXL6 FBXL7 FBXL8 FBXL9P FBXO10 FBXO11 FBXO15 FBXO16 FBXO17 FBXO2 FBXO21 FBXO22 FBXO24 FBXO25 FBXO27 FBXO28 FBXO3 FBXO30 FBXO31 FBXO32 FBXO33
FBXO34 FBXO34-AS1 FBXO36 FBXO38 FBXO39 FBXO4 FBXO41 FBXO42 FBXO43 FBXO44 FBXO45 FBXO46 FBXO47 FBXO48 FBXO5 FBXO6 FBXO7 FBXO8 FBXO9 FBXW11 FBXW12 FBXW2 FBXW4 FBXW4P1 FBXW5
FBXW7 FBXW8 FBXW9 FCAMR FCAR FCER1A FCER1G FCER2 FCF1 FCF1P10 FCF1P9 FCGR2A FCGRT FCHO1 FCHO2 FCHSD1 FCHSD2 FCMR FCN1 FCN2 FCRL1 FCRL2 FCRL3 FCRL3-AS1 FCRL4
FCRL5 FCRL6 FCRLA FCRLB FCSK FDFT1 FDPS FDPSP3 FDPSP9 FDX1 FDX2 FDXACB1 FDXR FECH FEM1A FEM1B FEM1C FEN1 FENDRR FER FER1L4 FER1L5 FER1L6-AS1 FER1L6-AS2 FERD3L
FERMT1 FERMT2 FERMT3 FERRY3 FES FEV FEZ2 FEZF1 FEZF1-AS1 FEZF2 FFAR1 FFAR2 FFAR3 FFAR4 FGA FGD1 FGD2 FGD3 FGD4 FGD5 FGD5-AS1 FGD5P1 FGD6 FGF1 FGF10
FGF10-AS1 FGF11 FGF12 FGF12-AS1 FGF12-AS2 FGF13 FGF13-AS1 FGF14 FGF14-AS2 FGF14-IT1 FGF16 FGF18 FGF19 FGF2 FGF20 FGF21 FGF22 FGF3 FGF4 FGF5 FGF6 FGF7 FGF8 FGF9 FGFBP1
FGFBP2 FGFBP3 FGFBP3-AS1 FGFR1 FGFR1OP2 FGFR2 FGFR3 FGFR3P2 FGFR3P3 FGFR3P4 FGFR3P6 FGFR4 FGFRL1 FGGY FGL1 FGL2 FGR FH FHAD1 FHDC1 FHIP1A FHIP1A-DT FHIP1B FHIP2A FHIP2B
FHIT FHL1 FHL1P1 FHL2 FHL3 FHOD1 FHOD3 FIBCD1 FIBIN FIBP FICD FIG4 FIGLA FIGN FIGNL1 FIGNL2 FIGNL2-DT FILIP1 FILIP1L FIMP1 FIP1L1 FIRRE FIRRM FIS1 FITM1
FITM2 FIZ1 FJX1 FKBP10 FKBP11 FKBP14 FKBP15 FKBP1A FKBP1B FKBP1C FKBP2 FKBP3 FKBP4 FKBP4P6 FKBP5 FKBP7 FKBP8 FKBP9 FKBPL FKRP FKTN FKTN-AS1 FLACC1 FLAD1 FLCN
FLG-AS1 FLI1 FLII FLJ13224 FLJ16779 FLJ20712 FLJ30679 FLJ33534 FLJ38576 FLJ40194 FLJ42393 FLJ46284 FLNA FLNB FLNB-AS1 FLNC FLNC-AS1 FLOT1 FLOT2 FLRT1 FLRT2 FLRT2-AS1 FLRT3 FLT1 FLT1P1
FLT3 FLT3LG FLT4 FLVCR1 FLVCR1-DT FLVCR2 FLVCR2-AS1 FLYWCH1 FLYWCH1-AS1 FLYWCH1P1 FLYWCH2 FMC1 FMC1-LUC7L2 FMN1 FMN2 FMNL1 FMNL1-AS1 FMNL2 FMNL3 FMO1 FMO4 FMO5 FMO6P FMO9P FMOD
FMR1 FMR1-AS1 FMR1NB FN1 FN3K FN3KRP FNBP1 FNBP1L FNBP4 FNDC1 FNDC1-AS1 FNDC10 FNDC11 FNDC3A FNDC3B FNDC4 FNDC5 FNDC7 FNDC8 FNIP1 FNIP2 FNTA FNTB FO704657.1 FOCAD
FOCAD-AS1 FOLH1 FOLR1 FOLR1-AS1 FOLR2 FOLR3 FOS FOSB FOSL1 FOSL2 FOSL2-AS1 FOXA1 FOXA2 FOXA3 FOXB1 FOXB2 FOXC1 FOXC2 FOXD1 FOXD2 FOXD2-AS1 FOXD3 FOXD3-AS1 FOXE1 FOXF1
FOXF2 FOXF2-DT FOXG1 FOXH1 FOXI1 FOXI2 FOXI3 FOXJ1 FOXJ2 FOXJ3 FOXK1 FOXK2 FOXL1 FOXL2 FOXL2NB FOXM1 FOXN1 FOXN2 FOXN3 FOXN3-AS1 FOXN3-AS2 FOXN3P1 FOXN4 FOXO1 FOXO1B
FOXO3 FOXO4 FOXP1 FOXP2 FOXP3 FOXP4 FOXP4-AS1 FOXQ1 FOXR1 FOXRED1 FOXRED2 FOXS1 FP325332.1 FP565171.1 FPGS FPGT FPGT-TNNI3K FPR1 FPR2 FPR3 FRA10AC1 FRAS1 FRAT1 FRAT2 FREM1
FREM2 FREM3 FREY1 FRG1 FRG1-DT FRG1BP FRG1CP FRG1FP FRG1HP FRG1JP FRG2GP FRG2KP FRK FRMD1 FRMD3 FRMD3-AS1 FRMD4A FRMD4B FRMD5 FRMD6 FRMD6-AS1 FRMD7 FRMD8 FRMD8P1 FRMPD1
FRMPD2 FRMPD3 FRMPD4 FRRS1 FRRS1L FRS2 FRS3 FRY FRYL FRZB FSAF1 FSBP FSCN1 FSCN2 FSCN3 FSD1 FSD1L FSD2 FSIP1 FSIP2 FST FSTL1 FSTL3 FSTL4 FSTL5
FTCD FTCDNL1 FTH1 FTH1P10 FTH1P2 FTH1P22 FTH1P25 FTHL17 FTL FTLP20 FTLP9 FTMT FTO FTSJ1 FTSJ3 FTX FUBP1 FUBP3 FUCA1 FUCA2 FUNDC1 FUNDC2 FUOM FURIN FUS
FUT1 FUT2 FUT3 FUT4 FUT5 FUT7 FUT8 FUT9 FUZ FXN FXNP2 FXR1 FXR2 FXYD1 FXYD2 FXYD3 FXYD4 FXYD5 FXYD6 FXYD6-AS1 FXYD6-FXYD2 FXYD7 FYB1 FYB2 FYCO1
FYN FYRD1 FYTTD1 FZD1 FZD10 FZD10-AS1 FZD2 FZD3 FZD4 FZD4-DT FZD5 FZD6 FZD7 FZD8 FZD9 FZR1 G0S2 G2E3 G2E3-AS1 G2E3P1 G3BP1 G3BP1P1 G3BP2 G6PC1 G6PC3
G6PD GAA GAB1 GAB2 GAB3 GAB4 GABARAP GABARAPL1 GABARAPL2 GABARAPL3 GABBR1 GABBR2 GABPA GABPB1 GABPB2 GABRA1 GABRA2 GABRA3 GABRA4 GABRA5 GABRA6 GABRB1 GABRB2 GABRB3 GABRD
GABRE GABRG2 GABRG3 GABRP GABRQ GABRR2 GACAT2 GACAT3 GAD1 GAD2 GAD3P GADD45A GADD45B GADD45G GADD45GIP1 GADL1 GAK GAL GAL3ST1 GAL3ST2 GAL3ST3 GAL3ST4 GALC GALE GALK1
GALK2 GALM GALNS GALNT1 GALNT10 GALNT11 GALNT12 GALNT13 GALNT14 GALNT15 GALNT16 GALNT17 GALNT18 GALNT18-AS1 GALNT2 GALNT3 GALNT4 GALNT5 GALNT6 GALNT7 GALNT7-DT GALNT8 GALNT9 GALNTL5 GALNTL6
GALP GALR1 GALR2 GALR3 GALT GAMT GAMTP2 GAN GANAB GANC GAP43 GAPDH GAPDHP16 GAPDHP22 GAPDHP34 GAPDHP49 GAPDHP50 GAPDHP51 GAPDHP58 GAPDHS GAPLINC GAPT GAPVD1 GAR1 GAR1-DT
GAREM1 GAREM2 GARIN1B GARIN2 GARIN3 GARIN5A GARIN5B GARIN6 GARNL3 GARRE1 GARS1 GART GAS1 GAS1RR GAS2 GAS2L1 GAS2L1P2 GAS2L2 GAS2L3 GAS5 GAS6 GAS6-DT GAS7 GAS8-AS1 GASK1A
GASK1B GASK1B-AS1 GAST GATA1 GATA2 GATA3 GATA3-AS1 GATA4 GATA5 GATA6 GATA6-AS1 GATAD1 GATAD2A GATAD2B GATB GATC GATD1 GATD1-DT GATD3 GATM GAU1 GBA1 GBA1LP GBA2 GBE1
GBF1 GBGT1 GBP1 GBP4 GBP5 GBX1 GBX2 GBX2-AS1 GCA GCAT GCATP1 GCAWKR GCC1 GCC2 GCC2-AS1 GCDH GCFC2 GCGR GCH1 GCHFR GCK GCKR GCLC GCLC-AS1 GCLM
GCM2 GCN1 GCNA GCNAP1 GCNT1 GCNT2 GCNT2P1 GCNT3 GCOM1 GCSAM GCSAML GCSH GCSHP2 GCSIR GDA GDAP1 GDAP1L1 GDAP2 GDE1 GDF1 GDF10 GDF11 GDF15 GDF2 GDF3
GDF5 GDF6 GDF7 GDF9 GDI1 GDI2 GDNF GDPD1 GDPD3 GDPD4 GDPD5 GDPGP1 GEM GEMIN2 GEMIN4 GEMIN5 GEMIN6 GEMIN7 GEMIN8 GEMIN8P3 GEN1 GET1 GET3 GET4 GFAP
GFER GFI1 GFI1B GFM1 GFM2 GFOD1 GFOD2 GFOD3P GFPT1 GFPT2 GFRA1 GFRA2 GFRA3 GFUS GFY GGA1 GGA2 GGA3 GGACT GGCT GGCTP1 GGCX GGH GGN GGNBP2
GGPS1 GGT1 GGT5 GGT6 GGT7 GGTA1 GH1 GH2 GHDC GHET1 GHITM GHR GHRH GHRHR GHRL GHRLOS GHSR GID4 GID8 GIGYF1 GIGYF2 GIHCG GIMAP1 GIMAP1-GIMAP5 GIMAP2
GIMAP3P GIMAP5 GIMAP6 GIMAP7 GIMAP8 GIN1 GINM1 GINS1 GINS2 GINS3 GINS4 GIP GIPC1 GIPC2 GIPC3 GIPR GIRGL GIT1 GIT2 GJA1 GJA3 GJA4 GJA5 GJA8 GJB1
GJB2 GJB3 GJB5 GJB6 GJC1 GJC2 GJC3 GJD2 GJD2-DT GJD3 GJD4 GJD4-AS1 GK GK2 GK3 GK5 GKAP1 GLA GLB1 GLB1L GLB1L2 GLB1L3 GLCCI1 GLCE GLDC
GLDN GLE1 GLG1 GLI1 GLI2 GLI3 GLI4 GLIDR GLIPR1 GLIPR1L1 GLIPR1L2 GLIPR2 GLIS1 GLIS2 GLIS2-AS1 GLIS3 GLIS3-AS1 GLMN GLMP GLO1 GLOD4 GLOD5 GLP1R GLP2R GLRA1
GLRA2 GLRA3 GLRB GLRX GLRX2 GLRX3 GLRX3P1 GLRX5 GLRX5P3 GLS GLS2 GLT1D1 GLT8D1 GLT8D2 GLTC1 GLTP GLTPD2 GLUD1 GLUD1P2 GLUD1P3 GLUD2 GLUL GLULP1 GLYAT GLYATL1
GLYATL1-AS1 GLYATL2 GLYCTK GLYR1 GM2A GM2AP2 GMCL1 GMDS GMDS-DT GMEB1 GMEB2 GMFB GMFG GMIP GMNC GMNN GMPPA GMPPB GMPR GMPR2 GMPS GMPSP1 GNA11 GNA12 GNA13
GNA14 GNA14-AS1 GNA15 GNA15-DT GNAI1 GNAI2 GNAI2P2 GNAI3 GNAL GNAO1 GNAO1-DT GNAQ GNAS GNAS-AS1 GNAT1 GNAT2 GNAT3 GNAZ GNB1 GNB1-DT GNB1L GNB2 GNB3 GNB4 GNB5
GNE GNG10 GNG11 GNG12 GNG12-AS1 GNG13 GNG2 GNG3 GNG4 GNG5 GNG5B GNG7 GNG8 GNGT1 GNGT2 GNL1 GNL2 GNL3 GNL3L GNLY GNMT GNPAT GNPDA1 GNPDA2 GNPNAT1
GNPTAB GNPTG GNRH1 GNRH2 GNRHR GNRHR2 GNS GOLGA1 GOLGA2 GOLGA2P11 GOLGA2P5 GOLGA2P9 GOLGA3 GOLGA4 GOLGA4-AS1 GOLGA5 GOLGA6A GOLGA6L2 GOLGA6L9 GOLGA7 GOLGA7B GOLGA7B-DT GOLGA8A GOLGA8B GOLGA8R
GOLGB1 GOLIM4 GOLM1 GOLM2 GOLPH3 GOLPH3L GOLT1A GOLT1B GON4L GON7 GOPC GORAB GORAB-AS1 GORASP1 GORASP2 GOSR1 GOSR2 GOT1 GOT1-DT GOT1L1 GOT2 GOT2P1 GOT2P3 GOT2P7 GP1BB
GP2 GP5 GP6 GP9 GPA33 GPAA1 GPALPP1 GPAM GPANK1 GPAT3 GPAT4 GPATCH1 GPATCH11 GPATCH2 GPATCH2L GPATCH3 GPATCH4 GPATCH8 GPBAR1 GPBP1 GPBP1L1 GPC1 GPC1-AS1 GPC2 GPC3
GPC4 GPC5 GPC5-AS1 GPC6 GPC6-AS1 GPCPD1 GPD1 GPD1L GPD2 GPER1 GPHA2 GPHB5 GPHN GPHRA GPHRB GPI GPKOW GPLD1 GPM6A GPM6B GPN1 GPN2 GPN3 GPNMB GPR101
GPR107 GPR108 GPR12 GPR132 GPR135 GPR137 GPR137B GPR137C GPR139 GPR141 GPR143 GPR146 GPR148 GPR150 GPR151 GPR152 GPR153 GPR155 GPR156 GPR157 GPR158 GPR158-AS1 GPR15LG GPR160 GPR161
GPR162 GPR166P GPR17 GPR171 GPR173 GPR176 GPR176-DT GPR18 GPR180 GPR183 GPR19 GPR199P GPR20 GPR21 GPR26 GPR27 GPR3 GPR33 GPR35 GPR37 GPR37L1 GPR39 GPR4 GPR45 GPR50
GPR50-AS1 GPR55 GPR6 GPR61 GPR62 GPR63 GPR65 GPR68 GPR78 GPR83 GPR84 GPR85 GPR88 GPR89P GPRACR GPRASP1 GPRASP2 GPRASP3 GPRC5A GPRC5B GPRC5C GPRC5D GPRC5D-AS1 GPRIN1 GPRIN2
GPRIN3 GPS1 GPS2 GPS2P1 GPS2P2 GPSM1 GPSM2 GPSM3 GPT GPT2 GPX1 GPX2 GPX3 GPX4 GPX5 GPX6 GPX7 GPX8 GRAMD1A GRAMD1B GRAMD1C GRAMD2A GRAMD2B GRAMD4 GRAP2
GRASLND GRB10 GRB14 GRB2 GRB7 GREB1 GREB1L GREB1L-AS1 GREB1L-DT GREM1 GREM1-AS1 GREM2 GREP1 GRHL1 GRHL2 GRHL2-DT GRHL3 GRHPR GRIA2 GRIA4 GRID1 GRID1-AS2 GRID2 GRID2IP GRIFIN
GRIK1 GRIK1-AS3 GRIK2 GRIK3 GRIK4 GRIK5 GRIN1 GRIN2A GRIN2B GRIN2C GRIN2D GRIN3A GRIN3B GRINA GRIP1 GRIP2 GRIPAP1 GRK1 GRK2 GRK3 GRK3-AS1 GRK4 GRK5 GRK5-AS1 GRK6
GRK7 GRM1 GRM2 GRM3 GRM4 GRM5 GRM5P1 GRM6 GRM7 GRM7-AS3 GRM8 GRN GRP GRPEL1 GRPEL2 GRPR GRSF1 GRTP1 GRTP1-AS1 GRWD1 GRXCR1 GRXCR2 GS1-204I12.4 GS1-24F4.2 GSAP
GSC GSDMA GSDMB GSDMC GSDMD GSDME GSE1 GSE1-AS1 GSEC GSG1 GSG1L GSG1L2 GSK3A GSK3B GSK3B-DT GSKIP GSN GSN-AS1 GSPT1 GSPT2 GSR GSS GSTA1 GSTA4 GSTCD
GSTK1 GSTM1 GSTM2 GSTM3 GSTM4 GSTM5 GSTO1 GSTO2 GSTO3P GSTP1 GSTZ1 GSX1 GSX2 GTF2A1 GTF2A1-AS1 GTF2A1L GTF2A2 GTF2B GTF2E1 GTF2E2 GTF2F1 GTF2F2 GTF2H1 GTF2H2C GTF2H3
GTF2H4 GTF2H5 GTF2I GTF2I-AS1 GTF2IP12 GTF2IP3 GTF2IP4 GTF2IRD1 GTF2IRD1P1 GTF2IRD2 GTF2IRD2B GTF3A GTF3AP2 GTF3C1 GTF3C2 GTF3C2-AS2 GTF3C3 GTF3C4 GTF3C5 GTF3C6 GTPBP1 GTPBP2 GTPBP3 GTPBP4 GTPBP6
GTPBP8 GTSCR1 GTSE1 GTSE1-DT GTSF1 GUCA1A GUCA1B GUCA2A GUCA2B GUCD1 GUCY1A1 GUCY1A2 GUCY1B1 GUCY1B2 GUCY2C GUCY2D GUF1 GUK1 GULP1 GUSB GUSBP1 GUSBP11 GUSBP12 GUSBP2 GUSBP5
GVINP1 GVINP2 GVQW3 GXYLT1 GXYLT1P5 GXYLT2 GYG1 GYG1P1 GYG2 GYG2P2 GYPA GYPC GYPE GYS1 GZF1 GZMA GZMB GZMM GZMOP H1-0 H1-10 H1-2 H1-3 H1-4 H1-5
H1-6 H1-7 H1-8 H1-9P H2AC1 H2AC10P H2AC11 H2AC12 H2AC13 H2AC14 H2AC15 H2AC16 H2AC17 H2AC20 H2AC21 H2AC25 H2AC2P H2AC4 H2AC6 H2AC7 H2AC8 H2AC9P H2AJ H2AL3 H2AX
H2AZ1 H2AZ2 H2AZ2-DT H2AZP5 H2BC1 H2BC10 H2BC11 H2BC12 H2BC13 H2BC14 H2BC15 H2BC16P H2BC17 H2BC18 H2BC20P H2BC21 H2BC26 H2BC27P H2BC2P H2BC3 H2BC4 H2BC5 H2BC6 H2BC7 H2BC8
H2BC9 H2BP1 H2BP3 H2BP7 H2BW1 H2BW2 H3-3A H3-3B H3-7 H3C1 H3C11 H3C12 H3C13 H3C4 H3C5P H3C6 H3C7 H3C8 H3C9P H3P1 H3P11 H3P17 H3P19 H3P21 H3P25
H3P29 H3P3 H3P30 H3P32 H3P41 H3P42 H3P43 H3P7 H3P9 H4C1 H4C11 H4C12 H4C13 H4C16 H4C2 H4C3 H4C4 H4C5 H4C6 H4C7 H4C8 H6PD HAAO HABP2 HABP4
HACD1 HACD2 HACD3 HACD4 HACE1 HACL1 HACL2 HADH HADHA HADHB HAGH HAGHL HAGLR HAL HAMP HAND1 HAND2 HAND2-AS1 HAO1 HAO2 HAO2-IT1 HAP1 HAPLN1 HAPLN2 HAPLN3
HAPLN4 HAPSTR1 HAPSTR2 HAR1B HARBI1 HARS1 HARS2 HAS1 HAS2 HAS2-AS1 HAS3 HASPIN HAT1 HAUS1 HAUS2 HAUS3 HAUS4 HAUS5 HAUS5-DT HAUS6 HAUS7 HAUS8 HAUS8P1 HAVCR1 HAVCR2
HAX1 HBA1 HBAP1 HBB HBD HBE1 HBEGF HBG2 HBM HBP1 HBQ1 HBS1L HBZ HCAR1 HCAR2 HCAR3 HCCS HCCS-DT HCFC1 HCFC1-AS1 HCFC1R1 HCFC2 HCG11 HCG15 HCG18
HCG20 HCG22 HCG25 HCG27 HCG4P8 HCG9 HCK HCLS1 HCN1 HCN2 HCN3 HCN4 HCP5 HCP5B HCRT HCRTR1 HCRTR2 HCST HDAC1 HDAC10 HDAC11 HDAC11-AS1 HDAC2 HDAC3 HDAC4
HDAC4-AS1 HDAC5 HDAC6 HDAC7 HDAC8 HDAC9 HDC HDDC2 HDDC3 HDGF HDGFL1 HDGFL2 HDGFL3 HDHD2 HDHD3 HDHD5 HDHD5-AS1 HDIP1 HDLBP HDX HEATR1 HEATR3 HEATR4 HEATR5A HEATR5A-DT
HEATR5B HEATR6 HEBP1 HEBP2 HEBP2P1 HECA HECTD1 HECTD2 HECTD3 HECTD4 HECW1 HECW2 HECW2-AS1 HEG1 HEIH HELB HELLS HELQ HELT HELZ HELZ2 HEMGN HEMK1 HEMK2 HENMT1
HEPACAM2 HEPH HEPHL1 HERC1 HERC2 HERC2P2 HERC2P3 HERC2P9 HERC3 HERC4 HERC5 HERC6 HERPUD1 HERPUD2 HERPUD2-AS1 HES1 HES2 HES3 HES4 HES5 HES6 HES7 HESX1 HEXA HEXA-AS1
HEXB HEXD HEXIM1 HEXIM2 HEXIM2-AS2 HEY1 HEY2 HEY2-AS1 HEYL HFE HFM1 HGD HGF HGFAC HGH1 HGS HGSNAT HHAT HHATL HHATL-AS1 HHEX HHIP HHIP-AS1 HHIPL1 HHIPL2
HHLA2 HIBADH HIBCH HIC1 HID1 HID1-AS1 HIF1A HIF1A-AS3 HIF1AN HIF3A HIGD1A HIGD1AP8 HIGD1B HIGD1C HIGD2A HIGD2AP1 HIGD2B HIKESHI HILPDA HILPDA-AS1 HINFP HINT1 HINT2 HINT3 HIP1
HIP1R HIPK1 HIPK1-AS1 HIPK2 HIPK3 HIPK4 HIRA HIRAP1 HIRIP3 HISLA HIST1H3B HIST1H3C HIST2H2AA3 HIST2H2AA4 HIST2H3PS2 HIVEP1 HIVEP2 HIVEP3 HJURP HJV HK1 HK2 HK2-DT HK3 HKDC1
HLA-A HLA-B HLA-C HLA-DMA HLA-DMB HLA-DOA HLA-DOB HLA-DPA1 HLA-DPB1 HLA-DQA1 HLA-DQB1 HLA-DQB2 HLA-DRA HLA-DRB1 HLA-DRB5 HLA-DRB6 HLA-E HLA-F HLA-F-AS1 HLA-G HLA-H HLA-J HLA-L HLA-V HLCS
HLCS-AS1 HLF HLTF HLTF-AS1 HLX HLX-AS1 HM13 HM13-AS1 HM13-IT1 HMBOX1 HMBS HMCES HMCN1 HMCN2 HMG20A HMG20B HMGA1 HMGA2 HMGA2-AS1 HMGB1 HMGB1P19 HMGB1P23 HMGB1P30 HMGB1P35 HMGB1P50
HMGB1P7 HMGB2 HMGB3 HMGB3P22 HMGB3P27 HMGB3P28 HMGB3P29 HMGB3P31 HMGB3P4 HMGB4 HMGCL HMGCLL1 HMGCR HMGCS1 HMGCS2 HMGN1 HMGN1P10 HMGN1P12 HMGN1P15 HMGN1P16 HMGN1P17 HMGN1P23 HMGN1P32 HMGN1P33 HMGN1P5
HMGN1P8 HMGN1P9 HMGN2 HMGN2P22 HMGN3 HMGN3-AS1 HMGN4 HMGN5 HMGXB3 HMGXB4 HMHB1 HMMR HMOX1 HMOX2 HMSD HMX1 HMX2 HMX3 HNF1A HNF1A-AS1 HNF1B HNF4A HNF4G HNMT HNRNPA0
HNRNPA1 HNRNPA1L2 HNRNPA1P49 HNRNPA1P64 HNRNPA2B1 HNRNPA3 HNRNPA3P11 HNRNPA3P14 HNRNPA3P16 HNRNPA3P2 HNRNPA3P3 HNRNPAB HNRNPC HNRNPCP9 HNRNPD HNRNPDL HNRNPDLP3 HNRNPF HNRNPH1 HNRNPH1P1 HNRNPH2 HNRNPH3 HNRNPK HNRNPKP3 HNRNPL
HNRNPLL HNRNPM HNRNPR HNRNPU HNRNPUL1 HNRNPUL2 HNRNPUL2-BSCL2 HOATZ HOGA1 HOMER1 HOMER2 HOMER3 HOMEZ HOOK1 HOOK2 HOOK3 HOPX HORMAD1 HORMAD2 HORMAD2-AS1 HOTAIR HOTAIRM1 HOXA-AS3 HOXA1 HOXA10
HOXA10-AS HOXA10-HOXA9 HOXA11 HOXA11-AS HOXA13 HOXA2 HOXA3 HOXA4 HOXA5 HOXA6 HOXA7 HOXA9 HOXB-AS1 HOXB-AS3 HOXB-AS4 HOXB1 HOXB13 HOXB2 HOXB3 HOXB4 HOXB5 HOXB6 HOXB7 HOXB8 HOXB9
HOXC-AS1 HOXC-AS2 HOXC10 HOXC11 HOXC12 HOXC13 HOXC13-AS HOXC4 HOXC5 HOXC6 HOXC8 HOXC9 HOXD1 HOXD10 HOXD11 HOXD12 HOXD13 HOXD3 HOXD4 HOXD8 HOXD9 HP1BP3 HPCA HPCAL1 HPCAL4
HPD HPDL HPF1 HPGD HPN HPR HPRT1 HPS1 HPS3 HPS4 HPS5 HPS6 HPSE HPSE2 HPX HR HRAS HRAT17 HRC HRCT1 HRG HRGP1 HRH1 HRH2 HRH3
HRK HROB HS1BP3 HS1BP3-IT1 HS2ST1 HS3ST1 HS3ST2 HS3ST3A1 HS3ST3B1 HS3ST4 HS3ST5 HS3ST6 HS6ST1 HS6ST2 HS6ST3 hsa-mir-1253 hsa-mir-423 HSBP1 HSBP1L1 HSCB HSD11B1 HSD11B1-AS1 HSD11B1L HSD11B2 HSD17B1
HSD17B1-AS1 HSD17B10 HSD17B11 HSD17B12 HSD17B13 HSD17B14 HSD17B1P1 HSD17B2 HSD17B3 HSD17B4 HSD17B6 HSD17B7 HSD17B7P2 HSD17B8 HSD3B2 HSD3B7 HSD52 HSDL1 HSDL2 HSF1 HSF2 HSF2BP HSF4 HSF5 HSFY1P1
HSH2D HSP90AA1 HSP90AB1 HSP90AB3P HSP90B1 HSP90B2P HSP90B3P HSPA12A HSPA12A-AS1 HSPA12B HSPA13 HSPA14 HSPA1A HSPA1B HSPA1L HSPA2 HSPA2-AS1 HSPA4 HSPA4L HSPA5 HSPA5-DT HSPA6 HSPA7 HSPA8 HSPA9
HSPB1 HSPB2 HSPB2-C11orf52 HSPB3 HSPB6 HSPB7 HSPB8 HSPB8-AS1 HSPB9 HSPBAP1 HSPBP1 HSPD1 HSPD1P10 HSPD1P12 HSPD1P5 HSPE1 HSPE1-MOB4 HSPE1P1 HSPE1P22 HSPE1P26 HSPE1P27 HSPG2 HSPH1 HTATIP2 HTATSF1
HTD2 HTR1A HTR1B HTR1D HTR1E HTR2C HTR3A HTR3B HTR3D HTR3E HTR3E-AS1 HTR4 HTR5A HTR5BP HTR6 HTR7 HTR7P1 HTRA1 HTRA2 HTRA3 HTRA4 HTT HTT-AS HUNK HUS1
HUS1B HUWE1 HVCN1 HYAL1 HYAL2 HYAL3 HYAL4 HYCC1 HYCC2 HYDIN HYI HYI-AS1 HYKK HYLS1 HYMAI HYOU1 HYPK IAH1 IAPP IARS1 IARS2 IARS2P1 IBA57 IBA57-DT IBSP
IBTK ICA1 ICA1L ICAM1 ICAM2 ICAM3 ICAM4 ICAM4-AS1 ICAM5 ICE1 ICE2 ICE2P2 ICMT ICMT-DT ID1 ID2 ID2-AS1 ID3 ID4 IDE IDH1 IDH1-AS1 IDH2 IDH3A IDH3B
IDH3G IDI1 IDI2-AS1 IDNK IDO1 IDO2 IDS IDUA IER2 IER3 IER3IP1 IER5 IER5L IFFO1 IFFO2 IFI16 IFI27 IFI27L1 IFI27L2 IFI30 IFI35 IFI44 IFI44L IFI6 IFIH1
IFIT1 IFIT2 IFIT3 IFIT5 IFITM1 IFITM10 IFITM2 IFITM3 IFITM4P IFITM9P IFNA1 IFNA11P IFNA13 IFNA2 IFNA20P IFNA6 IFNAR1 IFNAR2 IFNAR2-IL10RB IFNB1 IFNG-AS1 IFNGR1 IFNGR2 IFNL4P1 IFNLR1
IFNW1 IFNWP19 IFNWP5 IFRD1 IFRD2 IFT122 IFT140 IFT172 IFT20 IFT22 IFT25 IFT27 IFT38 IFT43 IFT46 IFT52 IFT54 IFT56 IFT57 IFT70A IFT70B IFT74 IFT74-AS1 IFT80 IFT81
IFT88 IFTAP IGBP1 IGBP1C IGDCC3 IGDCC4 IGF1 IGF1R IGF2 IGF2-AS IGF2BP1 IGF2BP2 IGF2BP2-AS1 IGF2BP3 IGF2R IGFALS IGFBP1 IGFBP2 IGFBP3 IGFBP4 IGFBP5 IGFBP6 IGFBP7 IGFBP7-AS1 IGFBPL1
IGFL1P2 IGFL2 IGFL2-AS1 IGFL3 IGFL4 IGFLR1 IGFN1 IGHA1 IGHA2 IGHD IGHD1-14 IGHD2-15 IGHD3-10 IGHD3-16 IGHD3-22 IGHD3-3 IGHD4-11 IGHD4-23 IGHD5-5 IGHD7-27 IGHEP2 IGHJ1 IGHJ1P IGHJ2 IGHJ2P
IGHJ3 IGHJ3P IGHJ4 IGHJ5 IGHJ6 IGHM IGHMBP2 IGHV1-24 IGHV1-3 IGHV1-46 IGHV1-67 IGHV1OR15-9 IGHV1OR21-1 IGHV3-16 IGHV3-19 IGHV3-21 IGHV3-23 IGHV3-29 IGHV3-35 IGHV3-38 IGHV3-49 IGHV3-52 IGHV3-57 IGHV3-60 IGHV3-62
IGHV3-63 IGHV3-66 IGHV3-73 IGHV3-76 IGHV3-79 IGHV4-28 IGHV4-34 IGHV5-78 IGHV7-34-1 IGHV7-81 IGHVII-22-1 IGHVII-49-1 IGHVII-51-2 IGHVII-60-1 IGHVII-78-1 IGHVIII-13-1 IGHVIII-26-1 IGHVIII-47-1 IGHVIII-67-2 IGKC IGKJ5 IGKV1-17 IGKV1-27 IGKV1D-8 IGKV2-18
IGKV2-29 IGKV2-30 IGKV2D-29 IGKV2D-40 IGKV3-20 IGLC1 IGLC2 IGLC7 IGLCOR22-2 IGLJ5 IGLJ7 IGLL1 IGLL5 IGLV1-36 IGLV1-40 IGLV1-41 IGLV1-44 IGLV1-47 IGLV1-50 IGLV1-51 IGLV11-55 IGLV2-11 IGLV2-18 IGLV2-23 IGLV2-33
IGLV2-8 IGLV3-10 IGLV3-12 IGLV3-15 IGLV3-16 IGLV3-17 IGLV3-19 IGLV3-21 IGLV3-22 IGLV3-25 IGLV3-27 IGLV3-32 IGLV3-6 IGLV3-7 IGLV3-9 IGLV4-3 IGLV4-60 IGLV4-69 IGLV5-37 IGLV5-45 IGLV6-57 IGLV7-43 IGLV7-46 IGLV8-61 IGLV9-49
IGLVI-42 IGLVI-68 IGLVI-70 IGLVIV-53 IGLVV-58 IGLVV-66 IGLVVII-41-1 IGSF1 IGSF10 IGSF11 IGSF11-AS1 IGSF21 IGSF22 IGSF3 IGSF5 IGSF6 IGSF8 IGSF9 IGSF9B IHH IHO1 IK IKBIP IKBKB IKBKB-DT
IKBKE IKBKE-AS1 IKBKG IKBKGP1 IKZF1 IKZF2 IKZF3 IKZF4 IKZF5 IL10 IL10RA IL10RB IL11 IL11RA IL12A IL12A-AS1 IL12B IL12RB1 IL12RB2 IL13 IL13RA1 IL13RA2 IL15 IL15RA IL16
IL17B IL17C IL17D IL17F IL17RA IL17RB IL17RC IL17RD IL17RE IL17REL IL18 IL18BP IL18R1 IL18RAP IL19 IL1B IL1R1 IL1R2 IL1RAP IL1RAPL2 IL1RN IL20 IL20RA IL20RB IL21R
IL21R-AS1 IL22RA1 IL23A IL23R IL24 IL25 IL27 IL27RA IL2RA IL2RB IL2RG IL31RA IL32 IL34 IL36A IL36B IL36G IL36R IL37 IL38 IL3RA IL4 IL40 IL4I1 IL4R
IL5 IL5RA IL6 IL6-AS1 IL6R IL6R-AS1 IL6RP1 IL6ST IL6ST-DT IL7 IL7R IL9 IL9R IL9RP2 IL9RP4 IL9RP6 ILDR1 ILDR2 ILF2 ILF3 ILF3-DT ILK ILKAP ILRUN ILRUN-AS1
IMMP1L IMMP1LP3 IMMP2L IMMT IMMTP1 IMP3 IMP3P2 IMP4 IMPA1 IMPA2 IMPACT IMPDH1 IMPDH2 IMPG1 INA INAFM1 INAFM2 INAVA INCA1 INCENP INF2 ING1 ING2 ING2-DT ING3
ING4 ING5 INGX INHA INHBA INHBA-AS1 INHBB INHBC INHBE INIP INKA1 INKA2 INKA2-AS1 INMT INMT-MINDY4 INO80 INO80B INO80B-WBP1 INO80C INO80D INO80E INPP1 INPP4A INPP4B INPP5A
INPP5B INPP5D INPP5E INPP5F INPP5J INPP5K INPPL1 INS INS-IGF2 INSC INSIG1 INSIG1-DT INSIG2 INSL3 INSL4 INSL6 INSM1 INSM2 INSR INSRR INSYN1 INSYN2A INSYN2B INTS1 INTS10
INTS11 INTS12 INTS13 INTS14 INTS15 INTS2 INTS3 INTS4 INTS5 INTS6 INTS6-AS1 INTS6L INTS6L-AS1 INTS7 INTS8 INTS9 INTU INVS IP6K1 IP6K2 IPCEF1 IPMK IPO11 IPO13 IPO4
IPO5 IPO7 IPO8 IPO8P1 IPO9 IPO9-AS1 IPPK IQANK1 IQCA1-AS1 IQCB1 IQCC IQCE IQCF2 IQCF4P IQCF5-AS1 IQCF6 IQCH IQCH-AS1 IQCJ IQCK IQCK-AS1 IQCM IQCN IQGAP1 IQGAP2
IQGAP3 IQSEC1 IQSEC2 IQSEC3 IQSEC3-AS3 IQSEC3P3 IQUB IRAG1 IRAG1-AS1 IRAG2 IRAK1 IRAK1BP1 IRAK2 IRAK3 IRAK4 IREB2 IRF1 IRF2 IRF2-DT IRF2BP1 IRF2BP2 IRF2BPL IRF3 IRF4 IRF5
IRF5P1 IRF6 IRF7 IRF8 IRF9 IRGM IRGQ IRS1 IRS2 IRS4 IRX1 IRX2 IRX3 IRX4 IRX4-DT IRX5 IRX6 ISCA1 ISCA2 ISCU ISG15 ISG20 ISG20L2 ISL1 ISL1-DT
ISL2 ISLR ISLR2 ISLR2-AS1 ISM1 ISM2 ISOC1 ISOC2 IST1 ISX ISY1 ISY1-RAB43 ISYNA1 ISYNA1P1 ITCH ITFG1 ITFG2 ITFG2-AS1 ITGA1 ITGA10 ITGA11 ITGA2 ITGA2B ITGA3 ITGA4
ITGA5 ITGA6 ITGA7 ITGA8 ITGA9 ITGA9-AS1 ITGAD ITGAE ITGAL ITGAM ITGAV ITGAX ITGB1 ITGB1-DT ITGB1BP1 ITGB2 ITGB2-AS1 ITGB3 ITGB3BP ITGB4 ITGB5 ITGB6 ITGB7 ITGB8 ITGB8-AS1
ITGBL1 ITIH1 ITIH3 ITIH4 ITIH4-AS1 ITIH5 ITIH6 ITK ITLN2 ITM2A ITM2B ITM2BP1 ITM2C ITPA ITPK1 ITPK1-AS1 ITPKA ITPKB ITPKB-IT1 ITPKC ITPR1 ITPR1-DT ITPR2 ITPR3 ITPRID1
ITPRID2 ITPRIP ITPRIPL1 ITPRIPL2 ITSN1 ITSN2 IVD IVL IVNS1ABP IWS1 IYD IZUMO1 IZUMO1R IZUMO4 JADE1 JADE2 JADE3 JAG1 JAG2 JAGN1 JAK1 JAK2 JAK3 JAKMIP1 JAKMIP1-DT
JAKMIP2 JAKMIP2-AS1 JAKMIP3 JAM2 JAM3 JAML JARID2 JARID2-AS1 JAZF1 JCAD JCADP1 JCHAIN JDP2 JHY JKAMP JMJD1C JMJD1C-AS1 JMJD4 JMJD4P1 JMJD6 JMJD7 JMJD7-PLA2G4B JMJD8 JMY JOSD1
JOSD2 JPH1 JPH2 JPH3 JPH4 JPT1 JPT2 JPX JRK JRKL JSRP1 JTB JTB-DT JTBP1 JUN JUNB JUND JUP KALRN KANK1 KANK1-AS1 KANK2 KANK3 KANK4 KANSL1
KANSL1-AS1 KANSL1L KANSL2 KANSL3 KANTR KARS1 KARS1P1 KARS1P2 KASH5 KAT14 KAT2A KAT2B KAT5 KAT6A KAT6B KAT7 KAT8 KATNA1 KATNAL1 KATNAL2 KATNB1 KATNBL1 KATNIP KAZALD1 KAZALD1-DT
KAZN KBTBD11 KBTBD11-AS1 KBTBD11-OT1 KBTBD12 KBTBD2 KBTBD3 KBTBD4 KBTBD6 KBTBD6-DT KBTBD7 KBTBD8 KC877392.1 KCMF1 KCNA1 KCNA2 KCNA3 KCNA4 KCNA6 KCNA6-AS1 KCNA7 KCNAB1 KCNAB2 KCNAB3 KCNB1
KCNB2 KCNC1 KCNC2 KCNC3 KCNC4 KCNC4-DT KCND1 KCND2 KCND3 KCND3-AS1 KCND3-IT1 KCNE1 KCNE3 KCNE4 KCNF1 KCNG1 KCNG2 KCNG3 KCNG4 KCNH1 KCNH2 KCNH3 KCNH4 KCNH5 KCNH6
KCNH7 KCNH8 KCNIP1 KCNIP1-AS1 KCNIP1-OT1 KCNIP2 KCNIP2-AS1 KCNIP3 KCNIP4 KCNJ1 KCNJ10 KCNJ11 KCNJ12 KCNJ13 KCNJ15 KCNJ16 KCNJ2 KCNJ2-AS1 KCNJ3 KCNJ4 KCNJ5 KCNJ5-AS1 KCNJ6 KCNJ8 KCNJ9
KCNK1 KCNK10 KCNK12 KCNK13 KCNK15 KCNK16 KCNK2 KCNK3 KCNK4 KCNK4-CATSPERZ KCNK5 KCNK6 KCNK7 KCNK9 KCNMA1 KCNMA1-AS1 KCNMB1 KCNMB2 KCNMB3 KCNMB4 KCNN1 KCNN2 KCNN3 KCNN4 KCNQ1
KCNQ1-AS1 KCNQ1DN KCNQ1OT1 KCNQ2 KCNQ3 KCNQ4 KCNQ5 KCNS1 KCNS2 KCNS3 KCNT1 KCNT2 KCNV1 KCP KCTD1 KCTD10 KCTD11 KCTD12 KCTD13 KCTD14 KCTD15 KCTD16 KCTD17 KCTD18 KCTD19
KCTD2 KCTD20 KCTD21 KCTD21-AS1 KCTD3 KCTD4 KCTD5 KCTD6 KCTD7 KCTD8 KCTD9 KDELR1 KDELR2 KDELR3 KDF1 KDM1A KDM1B KDM2A KDM2B KDM3A KDM3B KDM4A KDM4B KDM4C KDM4D
KDM5A KDM5B KDM5C KDM5D KDM6A KDM6B KDM7A KDM7A-DT KDM8 KDR KDSR KDSR-DT KEAP1 KEL KF459542.1 KGD4 KHDC1 KHDC1-AS1 KHDC4 KHDRBS1 KHDRBS2 KHDRBS3 KHK KHNYN KHSRP
KHSRPP1 KIAA0040 KIAA0087 KIAA0232 KIAA0319 KIAA0319L KIAA0513 KIAA0586 KIAA0753 KIAA0825 KIAA0930 KIAA1143 KIAA1143P2 KIAA1191 KIAA1191P2 KIAA1217 KIAA1328 KIAA1549 KIAA1549L KIAA1586 KIAA1614 KIAA1614-AS1 KIAA1671 KIAA1671-AS1 KIAA1755
KIAA1958 KIAA2012 KIAA2013 KIAA2013P1 KICS2 KIDINS220 KIF11 KIF12 KIF13A KIF13B KIF14 KIF15 KIF16B KIF17 KIF18A KIF18B KIF19 KIF1A KIF1B KIF1C KIF20A KIF20B KIF21A KIF21B KIF22
KIF23 KIF23-AS1 KIF25 KIF26A KIF26B KIF26B-AS1 KIF27 KIF2A KIF2B KIF2C KIF3A KIF3AP1 KIF3B KIF3C KIF4A KIF4B KIF5A KIF5B KIF5C KIF6 KIF7 KIF9 KIFAP3 KIFBP KIFC1
KIFC2 KIFC3 KILH KIN KIR2DL4 KIR3DX1 KIRREL1 KIRREL2 KIRREL3 KIRREL3-AS3 KISS1 KISS1R KIT KITLG KIZ KL KLC1 KLC2 KLC3 KLC4 KLF1 KLF10 KLF11 KLF13 KLF14
KLF15 KLF16 KLF17P2 KLF2 KLF2-DT KLF2P2 KLF3 KLF4 KLF4P1 KLF5 KLF6 KLF7 KLF8 KLHDC1 KLHDC10 KLHDC2 KLHDC3 KLHDC4 KLHDC7A KLHDC7B KLHDC7B-DT KLHDC8A KLHDC8B KLHDC9 KLHL10
KLHL11 KLHL12 KLHL13 KLHL14 KLHL15 KLHL17 KLHL18 KLHL2 KLHL20 KLHL21 KLHL22 KLHL24 KLHL25 KLHL25P1 KLHL26 KLHL27 KLHL28 KLHL29 KLHL3 KLHL30 KLHL31 KLHL32 KLHL33 KLHL34 KLHL35
KLHL36 KLHL38 KLHL4 KLHL42 KLHL5 KLHL6 KLHL6-AS1 KLHL7 KLHL8 KLHL9 KLK1 KLK10 KLK11 KLK12 KLK13 KLK14 KLK15 KLK2 KLK3 KLK4 KLK5 KLK6 KLK7 KLK8 KLK9

Factor: MYC (MYC proto-oncogene, bHLH transcription factor)
